GO term: protein targeting to vacuole
Species: Rattus norvegicus
Database: Gene Ontology annotations
Description: The process of directing proteins towards the vacuole, usually using signals contained within the protein.
Identifier: GO:0006623
Synonyms: protein vacuolar targeting; protein-vacuolar targeting; protein-vacuole targeting; vacuolar protein sorting
Parent terms: is a protein targeting; is a intracellular protein transport; is a vacuolar transport; is a protein localization to vacuole; is a establishment of protein localization to vacuole
Child terms with annotated genes: protein targeting to lysosome (27); protein targeting to vacuole involved in autophagy (7)
Aspect: biological process
Evidence codes: IBA biological aspect of ancestor; IEA electronic annotation; ISO sequence orthology

Genes annotated directly (1):
- Vps54 (VPS54 subunit of GARP complex): involved in, ISO

Genes annotated directly: involved in, IBA (5):
- Vps37b (VPS37B subunit of ESCRT-I)
- Ap3d1 (adaptor related protein complex 3 subunit delta 1)
- Vps37d (VPS37D subunit of ESCRT-I)
- Pik3r4 (phosphoinositide-3-kinase, regulatory subunit 4)
- Vps37c (VPS37C subunit of ESCRT-I)

Genes annotated directly: involved in, IEA (4):
- Vps8 (VPS8 subunit of CORVET complex)
- Mon1a (MON1 vesicular trafficking associated A)
- Mon1b (MON1 vesicular trafficking associated B)
- Vps41 (VPS41 subunit of HOPS complex)

Further genes annotated to more specific terms (30):
Clu, Vps4a, Igf2r, Laptm5, Lhcgr, Sort1, Nedd4, Ap3b1, M6pr, Scarb2, Rab7a, Smurf1, Ndp, Lyset, Lamp2, Ap4m1, Nbr1, Ncoa4, Irgm, Vps53, Gcc2, Zfyve16, Washc1, Sqstm1, Sorl1,
Gga3, Hspa8, Gnptab, Hgs, Snx16
